TRAIL binding (GO:0045569)
Rattus norvegicus, miEAA, GO Annotations indirect mature

microRNAs (2):
- rno-miR-672-5p
- rno-miR-151-5p
